# ALFAXALONE

Organism: Homo sapiens
Source: Probes & Drugs

Targets (20):
- CHRM1 (cholinergic receptor muscarinic 1): biochemical pActivity 4.68
- CYP3A4 (cytochrome P450 family 3 subfamily A member 4): biochemical pActivity 5.3
- GABRA1 (gamma-aminobutyric acid type A receptor subunit alpha1): biochemical pActivity 6.37
- GABRA2 (gamma-aminobutyric acid type A receptor subunit alpha2): biochemical pActivity 6.37
- GABRA3 (gamma-aminobutyric acid type A receptor subunit alpha3): biochemical pActivity 6.37
- GABRA4 (gamma-aminobutyric acid type A receptor subunit alpha4): biochemical pActivity 6.37
- GABRA5 (gamma-aminobutyric acid type A receptor subunit alpha5): biochemical pActivity 6.37
- GABRA6 (gamma-aminobutyric acid type A receptor subunit alpha6): biochemical pActivity 6.37
- GABRB1 (gamma-aminobutyric acid type A receptor subunit beta1): biochemical pActivity 6.37
- GABRB2 (gamma-aminobutyric acid type A receptor subunit beta2): biochemical pActivity 6.37
- GABRB3 (gamma-aminobutyric acid type A receptor subunit beta3): biochemical pActivity 6.37
- GABRD (gamma-aminobutyric acid type A receptor subunit delta): biochemical pActivity 6.37
- GABRE (gamma-aminobutyric acid type A receptor subunit epsilon): biochemical pActivity 6.37
- GABRG1 (gamma-aminobutyric acid type A receptor subunit gamma1): biochemical pActivity 6.37
- GABRG2 (gamma-aminobutyric acid type A receptor subunit gamma2): biochemical pActivity 6.37
- GABRG3 (gamma-aminobutyric acid type A receptor subunit gamma3): biochemical pActivity 6.37
- GABRP (gamma-aminobutyric acid type A receptor subunit pi): biochemical pActivity 6.37
- GABRQ (gamma-aminobutyric acid type A receptor subunit theta): biochemical pActivity 6.37
- GLA (galactosidase alpha): biochemical pActivity 5.2
- NFO: biochemical pActivity 4.55
